Organism: Homo sapiens
Source: Gene Ontology annotations
Aspect: biological process
Evidence codes: IBA biological aspect of ancestor; IEA electronic annotation; ISS sequence or structural similarity; TAS traceable author statement

Genes annotated directly (5):
- APP (amyloid beta precursor protein): involved in, ISS
- DRD1 (dopamine receptor D1): involved in, ISS
- MAPK8IP2 (mitogen-activated protein kinase 8 interacting protein 2): involved in, IEA
- MTNR1A (melatonin receptor 1A): involved in, TAS PMID:7946354
- TH (tyrosine hydroxylase): involved in, IBA

Further genes annotated to more specific terms (15):
SEMG1, AVP, OXTR, EDDM3A, TAC1, KLK14, SERPINA5, PPP1R9B, AVPR1A, NCOA1, ABAT, SLC6A4, PI3, TACR1, OXT

GO term: mating behavior
The behavioral interactions between organisms for the purpose of mating, or sexual reproduction resulting in the formation of zygotes.
Identifier: GO:0007617
Synonyms: mating behaviour
Parent terms: is a reproductive behavior
Child terms with annotated genes: copulation (10); male mating behavior (4); female mating behavior (5)
